Organism: Caenorhabditis elegans
Source: WormBase development annotations

Genes expressed at this stage (2):
- egl-27 (Egg-laying defective protein 27;GATA-type domain-containing protein): WBPaper00040986
- ref-1 (Regulator of fusion ref-1): WBPaper00040986

Life stage: 91 min post first-cleavage Ce
The time period encompassing the 91st minute post first cleavage at 20 Centigrade with respect to Sulston's lineage tree.
Identifier: WBls:0000202
Parent terms: is a occurrent; is a C. elegans life stage occurring during blastula embryo; part of blastula embryo Ce
